Organism: Mus musculus
Source: MSigDB 2026.2.Mm, GO biological process

Members (44):
Usp46, Rala, Scrib, Pick1, Mdm2, Numb, Ppp3r1, Hap1, Tspan7, Nedd4, Cblb, Rnf216, Lpar1, Efnb2, Synj1, Rnf220, Hpca, Mib2, Vac14, Ophn1, Pip5k1c, Itgb3, Nrg1, Iqsec1, Susd4,
Lrp1, Drd4, Nedd4l, Arc, Pacsin1, Ncdn, Atad1, Iqsec2, Sirt2, Hip1, Iqsec3, Syt17, Gsg1l, Akap5, Drd3, Rnf34, Rabep1, Syne1, Tamalin

Gene set: GOBP_REGULATION_OF_POSTSYNAPTIC_NEUROTRANSMITTER_RECEPTOR_INTERNALIZATION
regulation of postsynaptic neurotransmitter receptor internalization
Exact source: GO:0099149
